condensed nuclear chromosome (GO:0000794)
Rattus norvegicus, miEAA, GO Annotations indirect mature

microRNAs (1):
rno-miR-9a-5p
